Compound: cytarabine
Species: Homo sapiens
Database: Probes & Drugs

Targets (16):
- RPL7 (ribosomal protein L7): inhibitor
- KDM4E (lysine demethylase 4E): biochemical pActivity 6.05
- NPSR1 (neuropeptide S receptor 1): biochemical pActivity 4.7
- MDM2 (MDM2 proto-oncogene): biochemical pActivity 7.7
- ALDH1A1 (aldehyde dehydrogenase 1 family member A1): biochemical pActivity 4.45
- GMNN (geminin DNA replication inhibitor): biochemical pActivity 5.6
- POLB (DNA polymerase beta): inhibitor; biochemical pActivity 4.0
- NFO: biochemical pActivity 6.2
- NCOA3 (nuclear receptor coactivator 3): cellular pActivity 5.12
- PDLIM7 (PDZ and LIM domain 7): cellular pActivity 6.04
- GLA (galactosidase alpha): biochemical pActivity 4.95
- FABI: biochemical pActivity 4.23
- FFP: biochemical pActivity 4.0
- PMP22 (peripheral myelin protein 22): biochemical pActivity 4.97
- LMNA (lamin A/C): biochemical pActivity 7.05
- MTOR (mechanistic target of rapamycin kinase): cellular pActivity 6.03
